GO term: monoatomic cation transport
Species: Nakaseomyces glabratus CBS 138
Database: Gene Ontology annotations
Description: The directed movement of a monoatomic cation, into, out of or within a cell, or between cells, by means of some agent such as a transporter or pore. Monatomic cations (also called simple cations) are positively charged ions consisting of exactly one atom.
Identifier: GO:0006812
Parent terms: is a monoatomic ion transport
Child terms with annotated genes: metal ion transport (32); monoatomic cation transmembrane transport (42)
Aspect: biological process
Evidence codes: IEA electronic annotation

Genes annotated directly: acts upstream of or within, IEA (8):
- CAGL0F05401g
- MMT2
- CAGL0E06006g
- CCC2 (Cu(2+)-transporting P-type ATPase CCC2)
- CAGL0J09306g
- CAGL0K07392g
- CAGL0M04147g
- CAGL0L03498g

Further genes annotated to more specific terms (50):
CAGL0A00517g CAGL0J00407g CAGL0M13233g CNH1 CAGL0E01617g CAGL0C02959g CAGL0I05280g CAGL0M00660g CAGL0D04708g TRK1 CAGL0E05346g CAGL0E06204g CAGL0M08250g FTH1 CAGL0I02508g CCH1 CAGL0E01353g CAGL0M07249g STV1 ENA1 CAGL0L03476g PMA1 CAGL0G07337g CAGL0E01969g FTR1
CAGL0H03938g ECM7 PIL1 MID1 ATP9 CAGL0F08987g SIT1 CAGL0K05577g CAGL0I04312g VMA1 FRE6 ATP2 CAGL0E05940g CAGL0J00627g VMA13 HAP5 VPS34 SMF3 CAGL0J01870g ATP1 CAGL0I01562g CAGL0M04301g VMA2 CAGL0L05126g CAGL0D04048g
